Organism: Homo sapiens
Source: GenCC gene-disease validity submissions

Genes (1):
- TP63 (tumor protein p63): supportive (autosomal dominant, Orphanet) PMID:21959367 PMID:24734328

Disease: EEC syndrome
Identifier: MONDO:0010004
